LINC01007
Homo sapiens, Enrichr library lncHUB lncRNA Co-Expression

Set type: genes whose expression correlates most with the named gene across public RNA-seq samples
Resource: https://amp.pharm.mssm.edu/lnchub/

Genes (100):
MAP1A SEPTIN5 MPPED1 CABP1 CALM3 PTPN5 VSNL1 CYP46A1 CELF5 C11orf87 KCNC1 SYN2 HIPK4 SYT1 RFPL1 KCNA2 PHF24 HTR5A NRGN DNM1 GRIN1 SNAP25 SMIM43 KIAA0513 GNG3
TBR1 CACNG8 PHYHIP NAPB GABRA1 CPNE6 ERC2 OR14I1 ADAM11 KCNJ9 ATP2B2 SYT16 KIF5A MAGEE1 PACSIN1 KCNV1 MAST3 GABRA4 KCNS2 PRKAR1B DDN PNMA8C PRRT1 CREG2 SLC4A10
MYT1L MCHR2 FRMPD4 BTBD8 SCN2A SCN8A RIMS3 SV2B PRKCG NCDN NCS1 SLC6A7 TAFA1 CA11 GRIN2B CACNG3 AK5 STX1B KCNJ4 CNKSR2 FBXL16 RGS7BP ENC1 SULT4A1 CAMK2A
CHD5 SCN2B GRM2 DNAJC6 PRRT2 SNCB DIRAS2 DLGAP3 SYN1 NEUROD6 ELMOD1 SVOP CCK JPH3 HPCAL4 RAB3A DLG4 CAMKV BSN SLC12A5 ARHGDIG SLC17A7 RBFOX1 CHN1 HTR2A
